Relations of Homo sapiens MFSD2A in MSigDB transcription factor motif sets, through Pathway Commons

MFSD2A has its expression controlled by NF1; PAX4; REPIN1; TCF3.